# Sp8

Organism: Mus musculus
Source: miEAA, NPInter mature

microRNAs (2):
mmu-miR-1938, mmu-miR-1982-3p
